# cellular response to misfolded protein

Organism: Dictyostelium discoideum
Source: Gene Ontology annotations
Aspect: biological process
Evidence codes: IBA biological aspect of ancestor

Any process that results in a change in state or activity of a cell (in terms of movement, secretion, enzyme production, gene expression, etc.) as a result of a misfolded protein stimulus.

Genes annotated directly (2):
- DDB_G0281775 (hypothetical protein): involved in, IBA
- DDB_G0295729: involved in, IBA

Further genes annotated to more specific terms (1):
DDB_G0277787

Identifier: GO:0071218
Parent terms: is a cellular response to topologically incorrect protein; is a response to misfolded protein
Child terms with annotated genes: nuclear protein quality control by the ubiquitin-proteasome system (1)
